Organism: Homo sapiens
Source: Harmonizome dataset DisGeNET Gene-Disease Associations
Set type: disease
Association: gene-disease associations curated from genetic association studies
Measurement: genetic association by data aggregation from genome-wide association and other genetic association studies

Genes (11):
PDX1, PDHX, INHBA, CDX2, KRT20, LIAT1, TTF1, SATB2, TP53, NKX2-1, PTEN

Gene set: Ovarian Mucinous Tumor
Link: https://www.disgenet.org/browser/0/1/0/C1335168
